Set: leak channel activity
Species: Homo sapiens
Database: Harmonizome dataset GO Molecular Function Annotations 2025
Description: Enables the transport of a solute across a membrane via a narrow pore channel that is open even in an unstimulated or 'resting' state. (Gene Ontology, GO_0022840)
Link: http://amigo.geneontology.org/amigo/term/GO:0022840
Set type: molecular function
Association: gene-molecular function associations from curated gene annotations
Measurement: association by literature curation

Genes (19):
- KCNK3 (potassium two pore domain channel subfamily K member 3)
- NALCN (sodium leak channel, non-selective)
- KCNK5 (potassium two pore domain channel subfamily K member 5)
- KCNK17 (potassium two pore domain channel subfamily K member 17)
- KCNK6 (potassium two pore domain channel subfamily K member 6)
- KCNK9 (potassium two pore domain channel subfamily K member 9)
- KCNK15 (potassium two pore domain channel subfamily K member 15)
- PANX1 (pannexin 1)
- KCNK4 (potassium two pore domain channel subfamily K member 4)
- KCNK2 (potassium two pore domain channel subfamily K member 2)
- KCNK12 (potassium two pore domain channel subfamily K member 12)
- KCNK18 (potassium two pore domain channel subfamily K member 18)
- KCNK1 (potassium two pore domain channel subfamily K member 1)
- KCNK16 (potassium two pore domain channel subfamily K member 16)
- KCNK7 (potassium two pore domain channel subfamily K member 7)
- KCNK13 (potassium two pore domain channel subfamily K member 13)
- RHAG (Rh associated glycoprotein)
- TMEM175 (transmembrane protein 175)
- KCNK10 (potassium two pore domain channel subfamily K member 10)
